NineTeen complex
Homo sapiens, HGNC gene groups

NTC/Prp19C was discovered as a complex that functions in splicing and more specifically during the catalytic activation of the spliceosome. More recent work revealed that NTC/Prp19C plays a role in transcription elongation in Saccharomyces cerevisiae and in genome maintenance in higher eukaryotes. References: PMID:26130721, PMID:23742842, PMID:20659013.

Identifier: HGNC group 1361
Parent terms: subgroup of Spliceosomal C complex; subgroup of Spliceosomal B complex; subgroup of Spliceosomal Bact complex; subgroup of Spliceosomal P complex

Members (6):
BCAS2, CDC5L, CTNNBL1, CWC15, PLRG1, PRPF19
